voltage-gated sodium channel complex
Sus scrofa, Gene Ontology annotations

A sodium channel in a cell membrane whose opening is governed by the membrane potential.

Identifier: GO:0001518
Synonyms: voltage gated sodium channel complex; voltage-dependent sodium channel complex; voltage-sensitive sodium channel complex
Parent terms: is a sodium channel complex; is a plasma membrane protein complex
Aspect: cellular component
Evidence codes: IBA biological aspect of ancestor; IEA electronic annotation

Genes annotated directly (1):
- SCN2B (sodium voltage-gated channel beta subunit 2): part of, IBA; IEA

Genes annotated directly: part of, IEA; IBA (10):
- SCN3A (sodium voltage-gated channel alpha subunit 3)
- SCN1B (sodium voltage-gated channel beta subunit 1)
- SCN9A (sodium voltage-gated channel alpha subunit 9)
- SCN3B (sodium voltage-gated channel beta subunit 3)
- SCN5A (sodium voltage-gated channel alpha subunit 5)
- SCN10A (sodium voltage-gated channel alpha subunit 10)
- SCN8A (sodium voltage-gated channel alpha subunit 8)
- SCN4A (sodium voltage-gated channel alpha subunit 4)
- SCN11A (sodium voltage-gated channel alpha subunit 11)
- SCN2A (sodium voltage-gated channel alpha subunit 2)

Genes annotated directly: part of, IEA (4):
NALCN, NALF1, SCN1A, SCN7A

Genes annotated directly: part of, IBA (7):
CACNA1I, SCN4B, CACNA1G, CACNA1C, CACNA1B, CACNA1F, CACNA1A
